morula
Homo sapiens, Harmonizome dataset TISSUES Text-mining Tissue Protein Expression Evidence Scores

A globular solid mass of blastomeres formed by cleavage of a zygote that typically precedes the blastula. (BRENDA Tissue and Enzyme Source Ontology, BTO_0001508)

Set type: tissue
Association: protein-tissue associations from automated text-mining of biomedical literature
Measurement: association by text-mining

Genes (1645):
LRRCC1, NANOG, POU5F1, CDX2, RRP7A, TM2D3, POU5F1B, RBM19, RPL7L1, RPS6KA4, ALB, WDR74, HOXB9, RPL15, CEP83, HSPA1B, FGF4, PABPN1L, DNMT3A, TRIM49, ATG4A, TSPO, TUBG2, IFT25, AURKC,
SLC9A4, CDCA8, VNN3P, H3-3B, H3-3A, MBD3L2, GPI, HOXD1, NOC3L, ATP1B3, DNMT1, SRP14, HSPA1A, HDAC1, SOX2, HOXC9, CBX6, IGF1, HOXA3, PHF3, XAB2, NLRP5, SURF6, CDH1, SLC2A3,
IGF2R, ZAR1, H3-7, ASH1L, SPPL2B, AGPAT4, VBP1, MCM10, SRSF3, SMARCD1, CBX3, HOXD4, ACTB, INCENP, INTS1, KLF4, COLEC12, TFAP2C, HSPE1, JMY, SLC6A9, MTF2, ACTG1, POLRMT, PAFAH1B3,
H2AB1, H2AB2, APEX1, MAT2B, HOXB7, ECM2, SEPTIN12, ANAPC11, NLRP9, RRN3, LRP5, HERPUD1, IGF2, KAT2A, PGF, IFI30, PRPS1L1, CGN, GATA6, RASGRF1, PTGES2, CASP8AP2, NPDC1, CRB3, PPIA,
CSH2, BMP15, DNTT, MOGAT1, CSH1, DPPA5, STAU2, NPM2, ECM1, H3C6, RPS27A, EHMT2, CBARP, H1-8, H3C3, H3C10, SLC2A1, H3C1, EDF1, GAPDH, UBB, BTG4, SUZ12, SELENOK, GPANK1,
MAP2K5, BHMT, H2AC14, H2AC7, H2AC12, H2AJ, MACROH2A2, POLG2, H2AC17, H2AZ2, H2AC11, HLA-G, KDM3A, H2AC8, H2AC4, RPL4, HSPA4, FUT4, RNASEH1, H2AC20, H2AC18, H2AC19, MACROH2A1, APRT, HOXD8,
MAT1A, ATG4B, PTAFR, TBP, GDF9, KIF20A, MTHFD1, CKS2, KCNK3, DMRTA1, NRF1, RHOBTB2, ST3GAL5, YBX2, TUBG1, KIF4A, GJA1, ASAP1, CR1, PIKFYVE, SLC25A6, TEAD1, ID2, TEN1, ACAA2,
SLC4A8, AQP3, GCM1, DNAH8, PFKP, F2R, TEAD4, ERCC3, ITGA8, IGF1R, IFNGR2, CENPC, CASP3, ZNF35, HMGN2, LDLRAD4, FOXRED1, BCL2L1, MELK, INS, ITGA3, BMP10, PFKL, ITGB5, ABCG4,
ZFP42, EOMES, TRIM28, FBLL1, SLC16A8, FGFR2, PTGES, DNMT3B, AMIGO2, UBC, UBA52, TGFB1, H2BC26, H2BC18, H2BC9, H2BC5, FIGLA, NOBOX, TJP1, H2BC1, GNRH1, MYL12B, SLC16A3, ABL2, DLL3,
DTX1, CRIPTO, BMP4, GLYCAM1, PLEC, H2BC7, H2BC4, EMILIN1, BAX, FN1, PFKFB2, HSPBP1, ASCL2, PRPS1, CSN2, ZNF217, TBCE, SOD2, RENBP, DSG1, UCHL3, STAT3, POLI, CDC27, MNX1,
ACVR2B, HRC, SLC9A2, KLF15, MCPH1, LGALS1, CENPF, MID2, AURKB, DGKA, ERVFRD-1, AXL, MMP9, TFAM, DDN, PTGES3, TRO, TET1, MMP2, SRM, HSD3B1, CATSPER1, CHKB, KDM6A, ERVW-1,
HOXD10, KCNK10, KDM6B, HMMR, PLOD2, HMX2, NNAT, SLC9A5, SRPRA, CYTH1, GPR135, NUCLEOLIN, HOXC8, ELAVL2, SCAI, SLC2A8, BMPR2, H4C3, H4C2, H4C1, H4C6, H4C5, H4C4, H4C12, H4C11,
H4C9, H4C8, H4C15, H4C14, H4C13, ELF5, H4C16, CBX5, CAPN1, HIF3A, FLT1, IFI16, DNMT3L, EMP1, HLA-E, OVGP1, AKR7A2, ALOX15, ESRRB, GANC, HDAC2, UHRF1, REV3L, BIRC5, CBR1,
TDG, HYAL2, CTBS, RBPJ, PEG3, ALPG, ALPP, DLK1, CTCFL, EZH2, MYC, NPM1, OTX2, ALPL, HAND1, LGALS13, FGF1, PSG9, SOX17, LIFR, HLA-C, GATA4, KRT18, ETS2, HLA-A,
KRT7, GJB3, CHRD, TFAP2A, NOG, LEP, INSL4, NODAL, PLAC1, ESX1, ERV3-1, TIMP1, IGFBP1, TNF, EED, LNPEP, HSD17B1, PIGF, HSD11B2, ABCG2, PLAU, EGFR, SMAD2, PAPPA2, DLX4,
DSP, FST, HTRA4, TIMP2, CGA, ANXA5, HLA-B, TP53, SLC1A5, HBEGF, GH2, HIF1A, GATA2, CYP19A1, PRL, CDKN1C, IL1B, CGB3, CD9, STARD7, ACVR1B, WNT3A, FASLG, TFPI2, BYSL,
CSF1R, MYOD1, MFSD2A, SLC38A2, NOTCH1, CGB8, GJB5, SOX3, STS, AFP, TF, STOX1, GMNN, FGF5, PRDM14, FOXD3, GH1, FOXH1, FCGRT, FGF8, PAEP, FBXW8, PCDH12, SOX15, PPARG,
TROAP, SALL4, LEFTY1, ERBB4, CGB5, CGB7, WNT1, LHX1, HTRA1, CCN3, TBX6, UNK, PCNA, CCL14, PRSS8, SLC38A1, LAMA1, PAPPA, SPINT1, ADAM12, OTP, NID1, LEPR, B2M, INHA,
VEGFA, TIMP3, MUC1, TGFB2, CSF2, DPPA2, FOXA2, RXRA, WNT11, BMP2, FGFR1, TEAD3, HSD17B1P1, HLA-F, HCG4P11, FGF2, ISM1, CDH11, EZR, CDX4, CUL7, PGR, ITGB1, DPPA4, DAB2,
PLG, OCM2, LAMC1, FOXM1, OCM, PROK1, DKK1, CIITA, SHH, WNT3, SP1, LVRN, TAP1, BMP8B, HPGD, PRDM1, FAM3B, ESR1, ACTC1, SLC46A1, CITED2, GJA5, GLB1, LRRN1, PSG5,
CRH, PLIN2, DLX3, MMP26, LHCGR, MYF5, AKT1, TFRC, SLC16A2, HSD17B6, EVL, LEFTY2, TGFB3, TCL1A, PSG3, IFNA1, ENDOU, ENPEP, PHLDA2, IQGAP2, MMP14, HESX1, INHBA, PSMD8, FGF3,
SLC22A9, PGK1, MMP15, SLC22A11, GNRH2, CNN3, OTX1, IL1A, POFUT2, MUC15, LRP2, KLRD1, PCSK6, CREB1, FURIN, KDR, KLF5, KRT8, TGIF1, PITX2, ADAMTS12, CDH2, JUN, HSD11B1, NOS3,
TBX3, HOXA10, CTSL, NCAM1, MMP3, SLC7A1, GCH1, DUSP9, GATA3, SMAD5, RYBP, HOXA1, WNT6, ZNHIT2, FDX1, CASP14, BPTF, HPSE, MTA3, DDX4, ISM2, PSG8, DPPA3, TMED2, SERPINE1,
CASP8, TFEB, PTHLH, GBX2, CTSC, IL6, SLAIN1, AMOT, TCF4, SMAD4, SFMBT2, SLC13A4, SOX1, SLC23A2, ANXA2, IL11, FMN1, RLIM, SNAI2, MRPS7, MIB1, ZSCAN4, OXTR, ADIPOR2, ABCB1,
NOTCH2NLA, ITGA5, CDC42EP2, NOTCH2, SLC7A5, SMARCA4, SETDB1, SRY, NLRP7, KLF2, HNF4A, PROKR1, CSF1, AGTR2, TFCP2L1, MTOR, AREG, IRF1, NR5A1, KLRC1, CHD3, HOXB1, KISS1R, LILRB1, SIN3A,
CTSS, STAR, IGFBP3, SLCO2B1, MECOM, SLC2A9, CDC123, PARD6B, GATA5, GNRHR, CD46, UTF1, ATP1A4, CEACAM1, TAF7, ISCU, DLL1, ITGA1, COL21A1, DPP4, ADIPOR1, ITGA6, TET2, CCNB1, KLF10,
HDAC9, IDO1, BOK, PRTG, LDHA, PRR15, SLC52A1, GJB2, H2AZ1, SEBOX, DTX4, APOH, TINAGL1, THBD, ADM, SULT1E1, ACVR1C, PLET1, CTCF, MAGEB16, NR0B1, FTH1, SDC2, RPL29, PPP1R13B,
ID1, KIF16B, SCARB1, PRICKLE1, CHD1, DICER1, BCL2, QRSL1, PSG1, TERT, SOCS3, JAK2, FTL, SLC2A12, ANG, MIR210, PZP, EIF4EBP1, ARFRP1, MAPK3, DAAM1, ECEL1, NFE2L3, TTR, OR1J2,
MGAT4A, MAS1, RSL1D1, CNOT1, UNC5B, SETD1B, GATAD1, RXFP1, CPM, FOLR3, TJP2, HMOX1, L1TD1, OOEP, MYOF, LGALS3, DENND2B, LAMB2, ANGPT2, FZD1, DIDO1, TEAD2, ROCK2, HGFAC, PRKAA1,
LAMB1, CYP1A1, DVL3, FOLR1, CXADR, MMP1, CHRFAM7A, FZD7, ARSH, RPS6, JUP, RIPOR2, DVL2, MCM7, SPP1, AANAT, MKI67, PEG10, TPBG, ZNF84, CLIC3, SLC2A6, AHNAK, ANGPT1, CSHL1,
TLR2, TLE2, MET, LYPD1, CCN1, MAP2K2, PLCZ1, KHDC3L, FOS, RTCB, GRB10, TCF7L1, ABCC2, OSBPL5, NR3C1, AMOTL2, LGALS7, DHRS3, CUBN, HOXB6, CNOT3, CALCRL, SLC29A2, ATP1A1, IQGAP1,
MIR93, PTGS2, LAIR2, CYP26A1, PKD2, GDF3, BMP1, SULT2A1, ADD3, MCAM, FOXK2, PALLD, CUL4B, CDH5, ITGAV, SLC29A1, ZP3, KIF7, GBX1, RANGAP1, PDGFB, FRZB, NES, GNLY, RLN2,
CXCL14, DSCR4, MSX1, PCSK5, KISS1, ASXL1, UBP1, PCDH8, FNIP2, HLX, ADAM19, TBX5, OCLN, CHURC1, CRHR2, LGALS4, GCOM1, INSR, CTNNA3, CTBP1, PFDN1, MAP2K1, ACVR1, SLC7A2, CD36,
AGTR1, FOXO6, SMAD3, GINS4, BMPR1A, MSC, UNC5A, ENOX1, DAZL, EGOT, WNT9A, ATP7A, IRF6, SIX3, UCN, ATP2B1, CBX1, B3GAT1, LHX3, FLT4, PLK4, TXN, AKAP12, FOXK1, MARK3,
CD44, MDM2, KDM5B, FCGR1A, EFNA1, ANGPTL4, NCOA6, MAFG, IL11RA, SLC3A2, EBF4, CTNNB1, KDM1B, IGF2BP3, PPM1A, CD59, ERAP1, LLGL1, PROM1, TIMP4, VEGFC, CCR1, LDLR, TFPI, AQP9,
ERBB2, MAPKAPK2, SCPEP1, PDGFRA, PORCN, DYSF, KCNE5, MMP28, SLC6A6, PADI6, TCEA1, SIGLEC6, PPME1, SERPINH1, MAPK14, ROCK1P1, TLE3, CRHR1, F3, GJC1, CENPV, DAG1, SLC25A5, CREB3L1, ITGB8,
RB1, JAG1, IFITM3, CFC1, NCOA3, SLC2A5, EPHA1, KLF8, MMP25, UQCR10, RAG2, FZD5, BEST2, COPS3, SLC19A1, CYP27B1, TCL1B, GJD4, DSC3, PAK4, VPS52, UNC79, FAM184B, CTSZ, ACSL6,
PARG, FGF7, DSC2, IK, ASTL, ZP2, ECSIT, CRIP2, SCGB1A1, BECN1, FGF10, VCL, SLC5A1, OVOL2, CXCL16, CNBP, NPAT, ICAM1, CD55, AKR1C3, FAAH, GPC3, CRIM1, MBD3, MME,
AHR, RFPL1, TNFRSF1A, RXFP2, SPRY1, LGALS14, ACVR2A, SCARB2, IGFBP2, G6PD, CTNNA1, HS3ST5, FNIP1, CEBPB, KDM7A, PINX1, SRC, E2F7, HHEX, VWC2, RRM2, PRF1, PSG11, ST3GAL2, TRERF1,
NUP133, NR2F6, PREP, ZIC3, ZFY, CALM3, MRC1, GATM, SLC1A4, ACP3, IRF9, WNT7A, DNASE1, ALX1, CDK1, RASA1, EPHB3, LILRB2, HECTD1, RAB15, RAPGEF3, HOXA9, YWHAE, TCF12, PDLIM5,
LILRP1, TUBA4A, DES, MT-ATP8, ITGB3, EREG, SMARCA5, SLC30A1, NHERF1, CDX1, EDN1, RALB, HERC1, SLC6A4, KCMF1, OPHN1, ZNF597, TTPA, PSTPIP2, ATP11A, SLC7A3, STAU1, KMT2B, WDR20, CNR1,
MAGT1, PCDH11Y, IL2, UBA2, ERP44, C19orf33, CRLF1, CDC42, MIF, NKX3-2, CASP9, COMMD1, BMP7, SYDE1, PCDH11X, TLR4, MAP3K4, RALGDS, SNRPN, CAD, ITGA7, E2F8, CTBP2, NDN, MDK,
CTSB, KIR3DL2, SP3, EPAS1, MAP1LC3B, SERPINA6, MSN, INHBB, MTSS1, IL10, FGF9, ADM2, NDRG1, S100G, SLC52A2, ASCL3, DHX16, AGMAT, DCN, LGALS8, LPAR1, EEF1A1P6, STK24, BAK1, SLC2A4,
GKN1, MSL2, BTC, PAGE4, BICD1, FGFR4, SDC1, SWAP70, TUBA1A, ROCK1, NFIA, MAPK9, CXCL12, RSAD2, CASP4, SH3BP5, TBX2, DMAP1, AQP8, SLC38A6, HAT1, GFPT1, M6PR, PRMT5, REN,
BEX2, MED13, VWF, POR, POU2F1, CALM2, SLC27A1, CALM1, KRT17, FOSL1, STAT1, SLCO4A1, PTGER2, FLOT1, RNF187, CER1, SF1, ISG15, PSG7, HES3, PPP1R13L, FRS2, SLC38A4, ATP5F1A, B3GALT5,
GDF11, RXRB, VANGL2, INSL3, FOLR2, NCR3, CNTN5, SLC30A5, LDHB, ZFX, VASH2, SEC22A, GDF15, RALY, CXCR4, OLFM1, LAMA2, MSX2, PTGS1, MGAT4B, GYPC, IFNG, ZCCHC13, POMC, PCSK4,
FOXN3, PIBF1, ME3, SLC30A4, AAMP, GFAP, UBE3A, EEF1A1, SLC29A3, GRB2, GALNT2, EFNB2, IRF2, TUBA1C, CUL4A, CUZD1, CDC42SE1, DNAJC27, CDC42SE2, ADA2, ICAM2, CDK2, CD200, NDST2, LRRC15,
NR6A1, AXIN1, CD4, INSL6, TUBB4B, COXFA4, PTGFR, EPOR, PSG4, CCNE1, HGF, BEX1, COX7B, MYOCD, ABCC1, PTGER4, HMX3, HSD17B2, CX3CL1, RBBP4, AKR1B1, UCN3, SFRP4, SLC2A2, PUM3,
CHFR, RHOB, FOSL2, DYNC1LI1, DDX42, C3, UCN2, DEPTOR, NR1H2, HAS2, OLR1, CREM, TBX4, MAFF, HOOK1, MMP21, DLL4, SLC19A3, ETS1, CREBBP, RDH13, SUDS3, TLN1, UNCX, CD68,
NT5E, NR5A2, SLC51A, MAPK1, SPIN1, DCTD, REL, PCTP, GSK3B, KLC2, NFE2, SLPI, ZP4, MMP10, BSG, CAV1, KITLG, TRPV6, PTH, HOXA11, TRIM40, PAGE1, ZEB2, SELL, SLC40A1,
VHL, RPN1, SLC6A2, SUV39H1, DBT, ENG, VDR, NAP1L4, POLR1D, IMMP1L, CYP11A1, ABCB5, PROCR, BAHCC1, PTCH1, HPRT1, LIPG, KCNJ15, SMAD6, ISG20, IL1R2, HNF1B, FSTL3, PTTG1, FGFR3,
TRIM61, NHLH1, TPT1, PAPOLA, SERPINA3, STAG3, ITGB6, CUL1, IPMK, SLC7A8, RDX, NFIB, KNDC1, JAG2, KCNQ1, CD82, MAOA, PKIB, ONECUT3, LHX6, NCR2, EFNA4, SULT2B1, LPL, FOLH1,
PAX3, RASGEF1B, CRHBP, ITGA11, PAK6, VCAM1, HBA1, PPARA, TBX15, NR2C2, HSP90AB1, PXDN, ABCB4, TNFAIP6, FOXP3, PPARD, PRMT2, GREM1, PLAT, TRIML1, HBA2, PGRMC1, HOXB4, EIF1AX, TOX4,
PIGB, FOXG1, ZP1, TLR3, CDT1, OSM, LPAR3, ELAPOR2, FGF17, UBE2A, PROKR2, FBXW2, POU3F1, GRN, TIE1, SDHA, RAMP1, WLS, SULT1C2, NUDCD2, ACE2, VIM, MESD, ARF6, CSN1S1,
TRIM33, MEOX2, SLC11A2, HK1, DENR, DKKL1, FABP4, COL18A1, WNT5A, NANOS2, RNASEH2A, TLR6, SPON2, MON1B, MMP23B, SERPINB2, FOXB1, AMFR, MKRN3, CRB2, SMAD9, KDM1A, RBMS1, AKR1C1, PAX2,
CST3, DOCK1, ZNF85, NFIX, FOXL1, CCNH, AGT, JUNB, MYL7, SCYL1, HRAS, KIR2DL1, ARGFX, EIF1AY, METRN, FHL1, MXD1, THRB, TGFBR1, FKBP4, CSF3R, SMR3A, PCGF2, SGPL1, CCND3,
HSPA8, MTBP, PAX6, PRLR, HAS1, PSG6, ATP6V0B, STOX2, ERBB3, TMEM11, FGL2, CCR5, SRSF5, FZD10, RNF130, KLRK1, PDGFRB, TGIF2, FZD8, RPS4X, ARHGEF19, CCL26, TXNRD2, KLF6, WNT8A,
TCEAL4, LOC102724852, ESR2, LHX2, TSPY3, TSPY10, CTSD, HAND2, TFAP4, TBX20, GTF2B, USP7, TEX11, SPATA7, G2E3, BIK, NARS2, TTLL5, VEZT, VASH1, BRMS1, THRSP, ETV4, HSF1, CYP51A1,
SLC26A4, AHCTF1, PEBP1, PLS3, EBAG9, SELE, PFKFB3, BRMS1L, HSD3B2, ESAM, KDM8, ARPC4, MMP12, ATF1, WDR82, MTR, IGSF5, PCLAF, CITED1, GCAT, PDZK1, ZCCHC24, AKAP17A, HOXC6, RFTN2,
RARA, RHD, SLC5A6, POLG, ADCY2, VIT, RBPJL, TRIM37, LAMA5, CYP2B6, PRDX2, CD34, LALBA, C1R, ST6GALNAC2, CCNE2, MTA2, PEX19, PCID2, MRPS2, SIX4, ARNT, CDC45, COX10, ABR,
GPX3, NCR1, TAGLN2, TNFSF10, TSSC4, OSBPL6, LPIN3, GLIS2, HPS1, CXCL8, ADAMTS1, OPN3, BMPER, BEST1, WNT2, DEFB107B, NHERF4, WEE1, IL15, YY1, BCL9L, NOMO1, P2RY6, JUND, SUPV3L1,
BAIAP2, IHH, PEX1, KPNB1, CXCL6, CDK19, BCL2L2, LYVE1, MDFIC, YY2, SIX1, FOXO4, GSC, H2AX, MAP3K10, SLC27A4, CALCA, PLEKHH1, CPEB1, POLB, SCAMP4, MYL2, P4HB, GPX1, YAF2,
CGB1, PRRG2, XIAP, FLNB, TERF1, CCL24, U2AF1, HEPH, DLX5, MGAT5, ZNF277, SYNE2, PLK1, MECP2, CLDN4, IGF2BP1, SGPP1, PFKM, HINFP, GHR, RHCE, TBC1D10A, RBM14, SNTG1, PSMC3,
PRAMEF10, SLC19A2, TTC34, DIO1, EGFL7, E2F6, POMT2, RHAG, DRAM1, ITGB7, FOXF2, FRY, CCR4, PCDH18, AHCY, CAMSAP2, CCL16, ANKRD37, SENP1, BHLHA15, COX6C, CCL2, MAPKAPK5, CHCHD2, DUSP23,
MSL3, BCL2L13, TAB1, FERMT2, F8, KHDRBS1, MTNR1A, TLE6, THRA, CD160, CCN2, H2AC16, ACOD1, NASP, LIMK1, PARP1, PBX1, DIO3, SMAD7, TRIM60, RBM3, EN2, LOXL2, TENM1, LCN8,
DECR1, PHF7, S1PR1, LTF, HSP90B1, NANOS3, CAPN6, KLC3, BCL9, SERPINB1, TRIM4, FOXO3, SETD2, INPP5B, ATRX, RHOU, MMP11, EIF2S3, SPAG17, THAP11
